Organism: Mus musculus
Source: Alliance of Genome Resources curated wild-type expression
Aspect: anatomical structure

Genes expressed here (67):
- Pdgfra (platelet derived growth factor receptor, alpha polypeptide): (TS22, RNA in situ) PMID:10885750; (TS22, RNA in situ) PMID:1451656
- Pitx3 (paired-like homeodomain transcription factor 3): (TS23, RNA in situ) PMID:9328475
- Sfrp1 (secreted frizzled-related protein 1): (TS23, RNA in situ) PMID:9739103
- Etv1 (ets variant 1): (TS21, RNA in situ) PMID:9285689; (TS23, RNA in situ) PMID:9285689
- Plxnb1 (plexin B1): (TS22, RNA in situ) PMID:15661641
- Cryaa (crystallin, alpha A): (TS23, immunohistochemistry) PMID:10890982; (TS28, immunohistochemistry) PMID:10890982
- Tjp1 (tight junction protein 1): (TS26, immunohistochemistry) PMID:26231217; (TS26, immunohistochemistry) PMID:21769484; 1 more
- Sumo1 (small ubiquitin-like modifier 1): (TS24, immunohistochemistry) PMID:24706897
- Crebbp (CREB binding protein): (TS26, immunohistochemistry) PMID:10610021
- Foxe3 (forkhead box E3): (TS22, RNA in situ) PMID:10890982; (TS28, RT-PCR) PMID:10890982
- Cdkn1b (cyclin dependent kinase inhibitor 1B): (TS26, immunohistochemistry) PMID:11840349
- Ccnb1 (cyclin B1): (TS23, RNA in situ) PMID:11095619
- Nectin3 (nectin cell adhesion molecule 3): (TS21, immunohistochemistry) PMID:21769484; (TS26, immunohistochemistry) PMID:21769484; 1 more
- Atf4 (activating transcription factor 4): (TS22, RNA in situ) PMID:10885750; (TS22, RNA in situ) PMID:10096021
- Ep300 (E1A binding protein p300): (TS26, immunohistochemistry) PMID:10610021
- Gli3 (GLI-Kruppel family member GLI3): (TS23, RNA in situ) PMID:12385751
- Pax6 (paired box 6): (TS23, immunohistochemistry) PMID:17306631; (TS21, immunohistochemistry) PMID:17306631; 4 more
- Glis1 (GLIS family zinc finger 1): (TS23, RNA in situ) PMID:12385751
- Nes (nestin): (TS27, immunohistochemistry) PMID:10842089; (TS22, immunohistochemistry) PMID:10842089
- Ctnnb1 (catenin beta 1): (TS28, immunohistochemistry) PMID:24142690
- Six3 (sine oculis-related homeobox 3): (TS22, RNA in situ) PMID:8575305; (TS21, RNA in situ) PMID:8575305; 2 more
- Opa3 (optic atrophy 3): (TS24, immunohistochemistry) PMID:21613372
- Adamts18 (ADAM metallopeptidase with thrombospondin type 1 motif 18): (TS22, RNA in situ) PMID:27638769; (TS21, RNA in situ) PMID:27638769; 1 more
- Tlr7 (toll-like receptor 7): (TS22, immunohistochemistry) PMID:40521682; (TS24, immunohistochemistry) PMID:40521682
- Gja1 (gap junction protein, alpha 1): (TS21, immunohistochemistry) PMID:1315676
- Ctsd (cathepsin D): (TS22, RNA in situ) PMID:21648018
- Irf1 (interferon regulatory factor 1): (TS25, immunohistochemistry) PMID:10364426
- Plxnb2 (plexin B2): (TS22, RNA in situ) PMID:15661641
- Eif2b1 (eukaryotic translation initiation factor 2B, subunit alpha): (TS23, RNA in situ) PMID:21267068
- Slc7a11 (solute carrier family 7 (cationic amino acid transporter, y+ system), member 11): (TS24, immunohistochemistry) PMID:31396687; (TS27, immunohistochemistry) PMID:31396687
- Trpv1 (transient receptor potential cation channel, subfamily V, member 1): (TS28, immunohistochemistry) PMID:31229503
- Eya1 (EYA transcriptional coactivator and phosphatase 1): (TS22, RNA in situ) PMID:9006082
- Cdc27 (cell division cycle 27): (TS22, immunohistochemistry) PMID:17215516
- Igf1 (insulin-like growth factor 1): (TS21, RNA in situ) PMID:11231069
- Cdkn1c (cyclin dependent kinase inhibitor 1C): (TS26, immunohistochemistry) PMID:11840349; (TS22, RNA in situ) PMID:10446277
- Mafb (MAF bZIP transcription factor B): (TS21, RNA in situ) PMID:15597194
- Pcna (proliferating cell nuclear antigen): (TS22, immunohistochemistry) PMID:40521682; (TS21, immunohistochemistry) PMID:15558479; 1 more
- Notch1 (notch 1): (TS21, RNA in situ) PMID:15882997
- Ctsb (cathepsin B): (TS21, RNA in situ) PMID:21648018
- Tgfb2 (transforming growth factor, beta 2): (TS22, RNA in situ) PMID:1707784; (TS24, RNA in situ) PMID:1707784
- Tob2 (transducer of ERBB2, 2): (TS24, immunohistochemistry) PMID:38165569; (TS22, immunohistochemistry) PMID:38165569; 2 more
- Pou2f1 (POU domain, class 2, transcription factor 1): (TS21, immunohistochemistry) PMID:17140559
- Prox1 (prospero homeobox 1): (TS27, RT-PCR) PMID:32594240; (TS22, immunohistochemistry) PMID:32594240
- Ssh1 (slingshot protein phosphatase 1): (TS22, RNA in situ) PMID:14531860
- Cyp1b1 (cytochrome P450, family 1, subfamily b, polypeptide 1): (TS23, immunohistochemistry) PMID:17325023; (TS28, immunohistochemistry) PMID:17325023
- Rmdn3 (regulator of microtubule dynamics 3): (TS22, RNA in situ) PMID:18084773; (TS23, RNA in situ) PMID:18084773; 3 more
- Trpv4 (transient receptor potential cation channel, subfamily V, member 4): (TS28, immunohistochemistry) PMID:31229503
- Cdkn1a (cyclin dependent kinase inhibitor 1A): (TS23, RNA in situ) PMID:10885750
- Irf2 (interferon regulatory factor 2): (TS25, immunohistochemistry) PMID:10364426
- Sfrp2 (secreted frizzled-related protein 2): (TS22, RNA in situ) PMID:9853965; (TS22, RNA in situ) PMID:9739103; 1 more
- Cdh1 (cadherin 1): (TS26, immunohistochemistry) PMID:26231217; (TS26, immunohistochemistry) PMID:21769484; 6 more
- Sipa1l3 (signal-induced proliferation-associated 1 like 3): (TS22, RNA in situ) PMID:26231217
- Ror1 (receptor tyrosine kinase-like orphan receptor 1): (TS21, RNA in situ) PMID:11429290
- Itga5 (integrin alpha 5 (fibronectin receptor alpha)): (TS21, immunohistochemistry) PMID:17306631
- Notch2 (notch 2): (TS21, RNA in situ) PMID:15882997
- Skil (SKI-like proto-oncogene): (TS22, immunohistochemistry) PMID:17215516
- Cryab (crystallin, alpha B): (TS23, immunohistochemistry) PMID:10890982; (TS28, immunohistochemistry) PMID:10890982
- Aqp1 (aquaporin 1): (TS27, immunohistochemistry) PMID:17377981; (TS25, immunohistochemistry) PMID:17377981; 2 more
- Dach1 (dachshund family transcription factor 1): (TS24, RNA in situ) PMID:10502109
- Rapgef5 (Rap guanine nucleotide exchange factor (GEF) 5): (TS22, RNA in situ) PMID:31163262
- Afdn (afadin, adherens junction formation factor): (TS26, immunohistochemistry) PMID:21769484; (TS21, immunohistochemistry) PMID:21769484
- Mid1 (midline 1): (TS24, RNA in situ) PMID:9467009
- Sox1 (SRY (sex determining region Y)-box 1): (TS23, immunohistochemistry) PMID:17306631; (TS21, knock-in reporter) PMID:17306631; 2 more
- Ccna2 (cyclin A2): (TS23, RNA in situ) PMID:11095619
- Tob1 (transducer of ErbB-2.1): (TS21, immunohistochemistry) PMID:38165569; (TS23, RNA in situ) PMID:38165569; 1 more
- Thbs1 (thrombospondin 1): (TS21, immunohistochemistry) PMID:15325561; (TS24, immunohistochemistry) PMID:15325561; 3 more
- Ofcc1 (orofacial cleft 1 candidate 1): (TS22, RNA in situ) PMID:19766735

Structure: lens anterior epithelium
Identifier: EMAPA:17839
Parent terms: part of lens epithelium
